Organism: Homo sapiens
Source: ChEA3, GTEx co-expression library
Content: the 300 genes whose expression follows the factor's most closely across GTEx samples

Co-expressed genes (300):
ZNF527, SPIN3, ZNF112, ZNF354C, BIVM, ZNF566, PRIMPOL, ZBED8, TAS2R14, ZNF347, ZNF337, ZNF283, DET1, ZSCAN26, TNRC6A, RFXAP, PAXIP1-AS2, ZNF337-AS1, OSGEPL1, ZNF37A, ZNF175, ZSCAN30, CDPF1, PCDHGA6, LRCH3,
MBTPS2, TRAPPC11, ZNF225, ZNF620, PRORSD1P, RBFOX2, CASP8AP2, GIN1, ZNF441, ZNF594, TSTD2, RBM45, ZNF181, TIGD7, ZNF253, STARD4-AS1, SKIC3, USP45, ZNF660, NPR2, ZFP37, ZNF70, SMAD4, CTPS2, CLCC1,
ZNF45, ZNF449, KIAA1614, GPALPP1, TTC21B, ZNF132, RWDD3, ZNF549, CMIP, ARAP2, NEK9, ZNF502, CYB5R5, UTP14C, LINC00667, USP27X-DT, PPIP5K2, ZKSCAN7, MTX3, TRDMT1, ZSCAN23, ZKSCAN3, ZNF605, ZNF302, GATAD2A,
ZNF785, ZNF280D, HYKK, ZNF234, ZNF528, VPS45, ELMOD2, ZNF780B, SLC26A10P, ZNF320, TSEN2, TSTD3P, ZNF454, TRIM52, ZNF568, MAGI2-AS3, METTL15, ZNF585A, ZNF790, RPRD2, TXNDC15, PGBD1, PDE6C, SIX5, ZNF510,
ZNF665, PABPC5, ZNF221, RUNX1T1, ZNF235, TRIM32, ZNF781, LINC01772, ZNF197, ICE1, PCDHGA5, ZXDA, NR2C1, KLHDC1, TBC1D19, ARMCX1, RPAP2, ZNF461, GTF2IRD2B, GNPDA2, ZNF32-AS2, METAP1D, KBTBD3, YAE1, IPO8,
ZNF493, MISO1, ZKSCAN8P1, ZNF618, ERCC6L2-AS1, ZSCAN20, RNF150, ETAA1, COG1, KRIT1, PCDHB18P, ZCCHC4, ZNF585B, SNRNP48, GTF2IRD2, MTERF2, ZNF322, ARMCX4, LATS1, THAP6, FKTN, RBFADN, SARM1, TMEM106B, UGDH-AS1,
GFOD3P, ATRX, MRS2, CROCCP3, HNRNPA1L2, TRMT10B, KATNB1, PLCB4, SOCS5, ABCA11P, BCL9, ARPC5L, FAM185A, ZNF582, ZNF501, IBTK, ZNF615, ZNF567-DT, DCAF8, ABCB10, ZNF17, ZBTB8A, TRPC1, HECTD2, ZNF702P,
TMSB15B, ZNF625, SPIN2B, ZNF879, VN1R1, ZNF385A, GDNF-AS1, TRMT11, HELQ, PCMTD1, USP46-DT, GLUD1P3, RANGAP1, HDX, FKBP14, CEP89, HEMK2, ZFP30, ANKRD52, P3H3, MON2, ZNF30, PCDHGB3, COG2, ANAPC16,
ABHD18, ZNF33A, ZNF286B, TAS2R10, GOPC, ARSK, ZBTB41, TYW3, GPATCH8, CBY1, CYP2U1, RAB9B, HDAC8, ZFPM2, CTF1, TIA1, DELE1, EXOG, KIF21B, HEATR6, TRMT61B, FZD7, CCDC122, ZNF37BP, DFFB,
ZSWIM5, TEFM, DMPK, ZFP2, ANKRD26, ARMC8, DIP2C, MRGPRF-AS1, ZNF418, CFAP418, ZSCAN21, CNTLN, ZNF214, DM1-AS, ZNF835, CEP120, RAB30-DT, ZNF251, CHM, ERCC6L2, MBD5, LINC01359, ZNF674, DROSHA, KIN,
DNAJC24, SEC23A, ZSCAN12, GVQW3, ZNF596, TRMT13, CEP44, LINC01376, PCDHGA7, ZNF224, ATP6V1F, MFSD8, LINC02145, ZNF519, WDCP, MAP4K3, ZNF626, IRAK1BP1, SHPRH, CUX1, TBCE, ZNF790-AS1, LINC01797, ZNF532, NKAPP1,
ELP2, ANKRA2, ST7, A2M-AS1, TRIP11, ZFP82, ZNF530, ZKSCAN8, C5orf24, PCDHGA1, ETFBKMT, ZNF559, ZNF704, AMT, LENG8-AS1, C8orf44, INPP5B, SEC31A, OGFOD3, BCLAF3, FAM133B, ZNF287, ZNF639, ZNF77, C2CD5

Transcription factor: ZNF491 (zinc finger protein 491)
